Organism: Homo sapiens
Source: miEAA, NPInter mature

microRNAs (1):
hsa-miR-615-3p

microRNA set: TM9SF1
